Gene set: extracellular matrix assembly
Species: Danio rerio
Database: FishEnrichr library Phenotype GeneRIF Predicted zscore
Set type: genes predicted for the term from their co-expression with genes already linked to it

Genes (97):
nrarpa vgll4b notch3 ybx1 greb1 foxc1a ntn2 lamb1a itgb1a angptl2b lrp5 dag1 epha4a myo18ab meis1b vclb col4a5 lfng fbn3 il6st hmcn2 wnt5b wls creb3l2 rock2a
col18a1a kdrl flncb fzd7a gli1 dlc gpc4 akt2 gli2a itga5 frem1b ackr3b smad1 hoxb1a krt8 fzd2 net1 lama1 cers2b sulf1 ephb4b sec31a unc45b macf1a plod1a
rbm24a myh10 mdka gas6 cav1 dusp6 prdm5 efnb2b cemip2 adgra2 qkia dld ppp2r3a fgfr1a alcamb lama5 zeb1b cdh2 frem3 pard6gb zbtb16a fras1 erbb2 cnn2 amotl2a
smo kdm6ba igf2bp1 cdon notch1b mmp15b ptch2 cxcl12b meox1 col4a6 ephb4a jam3b tie1 gli2b wwtr1 myo1cb yap1 mvp kdr gata5 boc fn1a
